Autosomal recessive brachyolmia
Homo sapiens, Orphanet rare diseases and associated genes

Brachyolmia, recessive type is a form of brachyolmia, a group of rare genetic skeletal disorders, characterized by short-trunked short stature with platyspondyly and scoliosis. Corneal opacities and precocious calcification of the costal cartilage are rare syndromic components. Premature pubarche may occur.

Identifier: ORPHA:448242
Parent terms: is a Brachyolmia

Associated genes (1):
- PAPSS2 (3'-phosphoadenosine 5'-phosphosulfate synthase 2): disease-causing germline mutation(s) (loss of function), PMID:22791835
